negative regulation of cell fate commitment
Homo sapiens, Harmonizome dataset GO Biological Process Annotations 2015

Any process that stops, prevents or reduces the frequency or rate of cell fate commitment. Cell fate commitment is the commitment of cells to specific cell fates and their capacity to differentiate into particular kinds of cells. Positional information is established through protein signals that emanate from a localized source within a cell (the initial one-cell zygote) or within a developmental field. (Gene Ontology, GO_0010454)

Link: http://amigo.geneontology.org/amigo/term/GO:0010454
Set type: biological process

Genes (11):
MESP1 FZD7 SOX17 NANOG WNT3A SPDEF SFRP2 SOSTDC1 NKX6-2 GFI1 DKK1
